# pantothenate metabolic process

Organism: Macaca mulatta
Source: Gene Ontology annotations
Aspect: biological process
Evidence codes: IBA biological aspect of ancestor; IEA electronic annotation

The chemical reactions and pathways involving pantothenate, the anion of pantothenic acid, the amide of beta-alanine and pantoic acid. It is a B complex vitamin that is a constituent of coenzyme A and is distributed ubiquitously in foods.

Genes annotated directly (4):
- PANK2 (pantothenate kinase 2): involved in, IEA
- VNN1 (vanin 1): involved in, IBA; IEA
- VNN2 (vanin 2): involved in, IBA; IEA
- VNN3 (vanin 3): involved in, IBA; IEA

Identifier: GO:0015939
Synonyms: pantothenate metabolism; vitamin B5 metabolic process; vitamin B5 metabolism
Parent terms: is a modified amino acid metabolic process; is a monocarboxylic acid metabolic process
